Transcription factor: KLF10 (KLF transcription factor 10)
Species: Homo sapiens
Database: ChEA3 tissue library, skin
Content: genes co-expressed with the factor in samples of this tissue

Co-expressed genes (300):
PPP1R14C, KLF5, TUFT1, PRRG4, AQP3, PROM2, KLF3, IQANK1, GRHL2, PERP, MAL2, CD9, RAB10, FOSL2, NIPAL1, CDC50B, SH3RF2, ABLIM1, NDFIP2, RAB6A, PLEKHA1, RAB3D, CLINT1, HOMER2, PDCD4,
KLF11, DEFB1, RNF144B, LRRC1, ZFP36L1, EGR3, FOXQ1, STK24, FZD6, LRATD1, BPIFC, NECTIN4, ITM2B, SIAH1, CLDND1, GCH1, RAB14, DOCK9, SH3BP2, ENDOU, GNAI1, SLAIN2, RNF149, PLEKHF2, SLC28A3,
ISOC1, BCL11B, ARHGEF35, SLC22A3, GLTP, AFTPH, FAM135A, MYO6, NEBL, CD1A, MAFB, CMIP, YTHDC1, MPP7, CTNNBIP1, ABI1, LGALSL, AC025335.1, XG, TPRG1, TTC22, IL33, CDC37L1, MAST4, FBXW7,
CLPX, TET3, SACK1C, TFAP2C, OTUD1, ERN1, ZBTB43, H3-3B, AADACL2, NMNAT3, ETV3, PCMTD1, VPS36, MPZL3, PPP4R3A, NAB1, HIPK1, ZNF273, PARD6G, XK, CLEC2A, BCL6, ANO1, RAB1A, RP11-569G9.7,
MAF, GRIP1, SPOPL, IFNLR1, CH507-9B2.9, NPNT, RAB11A, CNOT6, JAG1, TSPAN13, SLC22A5, HAL, BARX2, ID4, GPBP1L1, SERPINB5, CLDN8, KMT2E, HNRNPA1P33, SLC15A1, SH3YL1, CSTA, NCCRP1, PCYT1A, ZBTB6,
CCL14, GATA3, CPEB2, MKRN1, HECA, KIF21A, FEM1B, TPD52, ZC2HC1A, SOX7, MFSD6, PPP1R2, ELOVL7, PCF11, TMOD3, MAP4K5, BCL11A, TANC1, BMP7, SERPINB13, TMEM9B, SLC49A4, P2RY1, C11orf71, GATM,
KLF8, MBIP, DAPL1, CCDC6, SLMAP, STON2, BTC, PLA2G4D, MBOAT2, TFAP2A, AFF1, RASSF9, ADRB2, ARAP2, KLK1, TP63, KRT77, EPPK1, MUC15, SIK1, HYCC2, DLG2, ADTRP, CA13, MTMR11,
CLCN3, NPTN, CD1E, NPY1R, CPEB3, SH3D19, NDUFA5, ZNF706, TMEM168, IRF2BP2, PPP6C, GAN, CYP4X1, LSM14A, CLIP1, RETREG1, MPZL2, RAB18, L3MBTL4, LDLRAD3, MAT2B, OARD1, TC2N, EAF1, MEAF6,
IPMK, TNFRSF19, ACADL, PTPN12, EIF4E3, EMB, GJA1, C1orf210, ERMP1, MYLK4, PSMD5, GRPEL2, KLRF2, PREPL, TMPRSS11GP, RORA, RERGL, SPAG1, SDR16C5, HOOK1, YTHDF1, SMIM13, GSDMA, BTBD16, TNFRSF13C,
FAM13C, ZC3H11A, BMP2, PEX11B, RAB11FIP1, TJP1, CHMP1B, TIFA, NMU, TRA2A, ZNF217, GABARAPL2, H3-3A, SH3BGRL2, IL20RA, ELMOD1, CCL15-CCL14, RALA, PER2, DLG5, GIPC2, ANKRD46, TUSC1, ITPRID2, FBXO3,
FGFR2, LMBRD1, ZFAND6, OTUD7A, SRRM1, DSC3, RP11-35D5.4, RASAL2, SS18L1, SULT1E1, SLC19A2, ANGPTL5, RMND5A, KIF13A, GALNT1, NAP1L2, PHYHIPL, P2RY14, CLEC5A, SPAG16, SLC31A2, ZNF548, BCAP29, UBE2E2, POLR2M,
ZBTB18, MIR1199, CCDC152, PPP3CB, KLRA1P, HLF, YWHAZ, C5orf46, MBNL2, ANKRD22, SDR42E1, FDX1, MAPK13, SMNDC1, AP1AR, FAM153A, PRSS16, SHTN1, VAPA, LPAR5, YPEL2, PANK1, PRDM1, ATP1B1, PRRC1
